microRNA set: negative regulation of angiogenesis
Species: Homo sapiens
Database: miEAA, miRPathDB GO Biological process mature

microRNAs (16):
hsa-miR-126-3p, hsa-miR-1277-3p, hsa-miR-128-1-5p, hsa-miR-130a-3p, hsa-miR-133b, hsa-miR-135a-5p, hsa-miR-138-5p, hsa-miR-145-5p, hsa-miR-146a-5p, hsa-miR-148a-3p, hsa-miR-200a-3p, hsa-miR-200c-3p, hsa-miR-296-5p, hsa-miR-29a-3p, hsa-miR-30b-5p, hsa-miR-31-5p
